positive regulation of endocytosis (GO:0045807)
Rattus norvegicus, miEAA, GO Annotations indirect mature

microRNAs (4):
- rno-miR-124-3p
- rno-miR-29b-3p
- rno-miR-34a-3p
- rno-miR-499-5p
